Organism: Sus scrofa
Source: Gene Ontology annotations
Aspect: biological process
Evidence codes: IBA biological aspect of ancestor; IEA electronic annotation; ISS sequence or structural similarity

Genes annotated directly (2):
- CMKLR1 (chemerin chemokine-like receptor 1): involved in, ISS; IBA; IEA
- CCL3L1 (chemokine (C-C motif) ligand 3-like 1): involved in, ISS

Genes annotated directly: involved in, IEA (47):
- A0A287BFR1
- A0A8W4F6C3
- ACKR2 (atypical chemokine receptor 2)
- ACKR3 (atypical chemokine receptor 3)
- ACKR4 (atypical chemokine receptor 4)
- AMCF-II (alveolar macrophage-derived chemotactic factor-II)
- C3AR1 (complement C3a receptor 1)
- C5AR1 (complement C5a receptor 1)
- C5AR2 (complement C5a receptor 2)
- CCL1 (C-C motif chemokine ligand 1)
- CCL19 (C-C motif chemokine ligand 19)
- CCL20 (C-C motif chemokine ligand 20)
- CCR1 (C-C motif chemokine receptor 1)
- CCR10 (C-C motif chemokine receptor 10)
- CCR2 (C-C motif chemokine receptor 2)
- CCR3 (C-C motif chemokine receptor 3)
- CCR4 (C-C motif chemokine receptor 4)
- CCR5 (C-C motif chemokine receptor 5)
- CCR6 (C-C motif chemokine receptor 6)
- CCR7 (C-C motif chemokine receptor 7)
- CCR8 (C-C motif chemokine receptor 8)
- CCR9 (C-C motif chemokine receptor 9)
- CCRL2 (C-C motif chemokine receptor like 2)
- CX3CR1 (C-X3-C motif chemokine receptor 1)
- CXCL10 (C-X-C motif chemokine ligand 10)
- CXCL11 (C-X-C motif chemokine ligand 11)
- CXCL12 (C-X-C motif chemokine ligand 12)
- CXCL13 (C-X-C motif chemokine ligand 13)
- CXCL16 (C-X-C motif chemokine ligand 16)
- CXCL2 (chemokine (C-X-C motif) ligand 2)
- CXCL8 (C-X-C motif chemokine ligand 8)
- CXCL9 (C-X-C motif chemokine ligand 9)
- CXCR3 (C-X-C motif chemokine receptor 3)
- CXCR4 (C-X-C motif chemokine receptor 4)
- CXCR5 (C-X-C motif chemokine receptor 5)
- CXCR6 (C-X-C motif chemokine receptor 6)
- KIT (KIT proto-oncogene, receptor tyrosine kinase)
- LOC100124654 (C-X-C chemokine receptor type 2)
- LOC100515345 (C-X-C chemokine receptor type 2)
- LOC100520680 (platelet factor 4)
- LOC100525396 (growth-regulated protein homolog gamma-like)
- OR10J5
- PPBP (pro-platelet basic protein)
- PTAFR (platelet activating factor receptor)
- PTGDR2 (prostaglandin D2 receptor 2)
- S1PR1 (sphingosine-1-phosphate receptor 1)
- XCR1 (X-C motif chemokine receptor 1)

Genes annotated directly: involved in, IBA (5):
- FER (FER tyrosine kinase)
- FES (FES proto-oncogene, tyrosine kinase)
- LOC102163838 (non-secretory ribonuclease)
- MACO1 (macoilin 1)
- RAC2 (Rac family small GTPase 2)

Further genes annotated to more specific terms (143):
- SPAG11 (sperm associated antigen 11)
- PIKFYVE (phosphoinositide kinase, FYVE-type zinc finger containing)
- PLXNA4 (plexin A4)
- CORO1A (coronin 1A)
- ELMO3 (engulfment and cell motility 3)
- CCL16 (C-C motif chemokine ligand 16)
- RHOA (ras homolog family member A)
- AGTR1 (angiotensin II receptor type 1)
- SLIT3 (slit guidance ligand 3)
- CCL27 (C-C motif chemokine ligand 27)
- MIF (macrophage migration inhibitory factor)
- CCL21 (C-C motif chemokine ligand 21)
- PDGFB (platelet derived growth factor subunit B)
- HSD3B7 (hydroxy-delta-5-steroid dehydrogenase, 3 beta- and steroid delta-isomerase 7)
- LOC110257049 (beta-defensin 130B-like)
- HMGB2 (high mobility group box 2)
- RAB13 (RAB13, member RAS oncogene family)
- CKLF (chemokine like factor)
- SBDS (SBDS ribosome maturation factor)
- ITGAV (integrin subunit alpha V)
- SEMA4C (semaphorin 4C)
- EPHB1 (EPH receptor B1)
- LOC100737180 (C-X-C motif chemokine 17)
- CCL11 (chemokine (C-C motif) ligand 11)
- MSMP (microseminoprotein, prostate associated)
- CHGA (chromogranin A)
- NRG3 (neuregulin 3)
- LOC110257188
- WNT5A (Wnt family member 5A)
- EPHA2 (EPH receptor A2)
- CCL25 (C-C motif chemokine ligand 25)
- SEMA3C (semaphorin 3C)
- VEGFA (vascular endothelial growth factor A)
- SEMA3D (semaphorin 3D)
- SLIT1 (slit guidance ligand 1)
- PDGFRB (platelet derived growth factor receptor beta)
- FGF7 (fibroblast growth factor 7)
- HBEGF (heparin binding EGF like growth factor)
- TRPM4 (transient receptor potential cation channel subfamily M member 4)
- SEMA3E (semaphorin 3E)
- CH25H (cholesterol 25-hydroxylase)
- PGF (placental growth factor)
- MET (MET proto-oncogene, receptor tyrosine kinase)
- PDGFRA (platelet derived growth factor receptor alpha)
- CCL22 (C-C motif chemokine ligand 22)
- CCL26 (C-C motif chemokine ligand 26)
- A0A5G2QVF6
- LEF1 (lymphoid enhancer binding factor 1)
- NINJ1 (ninjurin 1)
- EDNRB (endothelin receptor type B)
- SEMA3G (semaphorin 3G)
- A0A286ZQ00
- GAS6 (growth arrest specific 6)
- FLRT2 (fibronectin leucine rich transmembrane protein 2)
- EFNA5 (ephrin A5)
- BIN2 (bridging integrator 2)
- GPR15LG (G protein-coupled receptor 15 ligand)
- CCL4 (C-C motif chemokine ligand 4)
- ROBO1 (roundabout guidance receptor 1)
- ANXA1 (annexin A1)
- XCL1 (chemokine (C motif) ligand 1)
- SEMA4B (semaphorin 4B)
- SEMA4A (semaphorin 4A)
- EDN2 (endothelin 2)
- SLIT2 (slit guidance ligand 2)
- COLEC10 (collectin subfamily member 10)
- HGF (hepatocyte growth factor)
- ARHGEF16 (Rho guanine nucleotide exchange factor 16)
- LOC110260995 (C-X-C motif chemokine 17-like)
- CXCL14 (C-X-C motif chemokine ligand 14)
- GAB1 (GRB2 associated binding protein 1)
- BDKRB2 (bradykinin receptor B2)
- CCL24 (C-C motif chemokine ligand 24)
- EPHA7 (EPH receptor A7)
- SYK (spleen associated tyrosine kinase)
- PTN (pleiotrophin)
- PPIB (peptidylprolyl isomerase B)
- CCN3 (cellular communication network factor 3)
- S100A9 (S100 calcium binding protein A9)
- ARRB2 (arrestin beta 2)
- CCL28 (C-C motif chemokine ligand 28)
- SEMA3B (semaphorin 3B)
- SEMA7A (semaphorin 7A)
- CXADR (CXADR Ig-like cell adhesion molecule)
- PTPRJ (protein tyrosine phosphatase receptor type J)
- SEMA4G (semaphorin 4G)
- LOC100516039 (C-C motif chemokine 23)
- AZU1 (azurocidin 1)
- PLXNB3 (plexin B3)
- PIP5K1A (phosphatidylinositol-4-phosphate 5-kinase type 1 alpha)
- TAFA4 (TAFA chemokine like family member 4)
- TRPM2 (transient receptor potential cation channel subfamily M member 2)
- S100A4 (S100 calcium binding protein A4)
- SCRIB (scribble planar cell polarity protein)
- SLC12A2 (solute carrier family 12 member 2)
- FLRT3 (fibronectin leucine rich transmembrane protein 3)
- GPR25 (G protein-coupled receptor 25)
- ITGB3 (integrin subunit beta 3)
- TGFB2 (transforming growth factor beta 2)
- ALOX5 (arachidonate 5-lipoxygenase)
- CCL2 (chemokine (C-C motif) ligand 2)
- DPEP1 (dipeptidase 1)
- SEMA6A (semaphorin 6A)
- PRKCQ (protein kinase C theta)
- VEGFB (vascular endothelial growth factor B)
- CX3CL1 (C-X3-C motif chemokine ligand 1)
- RAC3 (Rac family small GTPase 3)
- CCL14 (C-C motif chemokine ligand 14)
- VEGFD (vascular endothelial growth factor D)
- SEMA5B (semaphorin 5B)
- SEMA3A (semaphorin 3A)
- ITGB2 (integrin subunit beta 2)
- S100A8 (S100 calcium binding protein A8)
- PTPRO (protein tyrosine phosphatase receptor type O)
- TNFSF11 (TNF superfamily member 11)
- ELMO2 (engulfment and cell motility 2)
- SEMA5A (semaphorin 5A)
- LOC110260932 (uncharacterized LOC110260932)
- CCL5 (C-C motif chemokine ligand 5)
- SEMA6B (semaphorin 6B)
- SEMA3F (semaphorin 3F)
- PPIA (peptidylprolyl isomerase A)
- CCL17 (C-C motif chemokine ligand 17)
- FLT1 (fms related receptor tyrosine kinase 1)
- CCL8 (chemokine (C-C motif) ligand 8)
- SEMA4D (semaphorin 4D)
- PLA2G1B (phospholipase A2 group IB)
- GPR35 (G protein-coupled receptor 35)
- CYP7B1 (cytochrome P450 family 7 subfamily B member 1)
- PLCB2 (phospholipase C beta 2)
- GPR183 (G protein-coupled receptor 183)
- MDK (midkine)
- VEGFC (vascular endothelial growth factor C)
- SCG2 (secretogranin II)
- DEFB4A (defensin, beta 1)
- ALKBH1 (alkB homolog 1, histone H2A dioxygenase)
- FGF10 (fibroblast growth factor 10)
- JAML (junction adhesion molecule like)
- HOXB9 (homeobox B9)
- NTN1 (netrin 1)
- DPP4 (dipeptidyl peptidase 4)
- NRP1 (neuropilin 1)
- GBF1 (golgi brefeldin A resistant guanine nucleotide exchange factor 1)

GO term: chemotaxis
The directed movement of a motile cell or organism, or the directed growth of a cell guided by a specific chemical concentration gradient. Movement may be towards a higher concentration (positive chemotaxis) or towards a lower concentration (negative chemotaxis).
Identifier: GO:0006935
Synonyms: taxis in response to chemical stimulus
Parent terms: is a taxis; part of response to chemical
Child terms with annotated genes: positive chemotaxis (29); negative chemotaxis (33); cell chemotaxis (132)
